Gene set: PMC3411062 F1
Species: Homo sapiens
Database: Enrichr library PFOCR Pathways 2023
Study: PMC3411062
Set type: genes read from a pathway figure of a published paper
Resource: https://pfocr.wikipathways.org/

Genes (24):
CD6 BMPR2 MAP2K1 MLLT3 RBPJ HEY1 ITGA5 JAG1 DSE SMAD7 SKIL CDKN1A CDKN3 NOTCH1 MAP2 SPSB1 BCOR TGFA JAG2 SPRY1 SMURF1 MCM7 SMURF2 FLT3LG
